Organism: Caenorhabditis elegans
Source: Gene Ontology annotations
Aspect: biological process
Evidence codes: IBA biological aspect of ancestor; IEA electronic annotation; IGI genetic interaction; IMP mutant phenotype

Genes annotated directly (10):
- ten-1 (EGF-like domain-containing protein;Teneurin-1;Tox-GHH domain-containing protein): involved in, IGI with dgn-1 PMID:18632986
- ceh-20 (Homeobox protein ceh-20): involved in, IBA
- lin-48 (Transcription factor ovo-like homolog lin-48): involved in, IMP (occurs in excretory duct) PMID:12231624; IMP (occurs in excretory duct) PMID:14758362; IEA
- unc-62 (Homeobox protein unc-62): involved in, IBA
- ubc-18 (Ubiquitin-conjugating enzyme E2 ubc-18): acts upstream of or within, IGI with lin-35 PMID:12783801
- ces-2 (Transcription factor ces-2): involved in, IMP (occurs in excretory duct) PMID:12231624
- sptf-3 (Specificity protein transcription factor 3): involved in, IMP (happens during nematode larval development) PMID:23851392
- ceh-40 (Homeobox protein ceh-40): involved in, IBA
- pha-2 (Homeobox protein HEX homolog pha-2): involved in, IMP PMID:15282157
- ina-1 (Integrin alpha ina-1): involved in, IMP PMID:9247263

Genes annotated directly: involved in, IEA (5):
- dsh-1 (DiSHevelled related)
- dsh-2 (DiSHevelled related)
- mig-5 (Segment polarity protein dishevelled homolog mig-5)
- pak-1 (Serine/threonine-protein kinase pak-1)
- src-1 (Tyrosine protein-kinase src-1)

Further genes annotated to more specific terms (102):
acin-1 apr-1 ast-1 ced-12 ceh-22 clec-78 cogc-1 cogc-2 cogc-3 cogc-4 cogc-6 cogc-8 cpz-1 cwn-2 dcr-1 dgn-1 eff-1 efl-1 gale-1 gex-3 git-1 gon-1 gon-14 grd-1 grd-2
grd-8 grd-9 hda-1 hlh-12 hlh-2 hpl-2 hum-5 iff-2 let-2 let-413 let-418 let-653 lim-6 lim-7 lin-29 lin-35 lin-36 lin-37 lin-53 mab-20 mab-21 mab-5 max-2 mes-1 mig-14
mig-17 mig-23 mom-1 mom-2 mom-4 mom-5 ndc-80 nhr-6 nhr-67 nsun-1 pax-3 pdi-3 pix-1 plx-1 pop-1 ptr-1 ptr-18 ptr-2 ptr-20 ptr-23 ptr-4 qua-1 rab-8 sin-3 sma-2
sma-3 smg-2 smg-5 smg-6 smp-1 smp-2 smu-1 smu-2 spd-1 sqv-7 sup-37 swsn-1 sys-1 toca-1 toca-2 umps-1 unc-40 unc-5 unc-52 unc-6 vab-3 wrt-1 wrt-4 wsp-1 wve-1
Y46G5A.29 ztf-2

GO term: animal organ morphogenesis
Morphogenesis of an animal organ. An organ is defined as a tissue or set of tissues that work together to perform a specific function or functions. Morphogenesis is the process in which anatomical structures are generated and organized. Organs are commonly observed as visibly distinct structures, but may also exist as loosely associated clusters of cells that work together to perform a specific function or functions.
Identifier: GO:0009887
Parent terms: is a anatomical structure morphogenesis; part of animal organ development
Child terms with annotated genes: specification of animal organ axis polarity (1); genitalia morphogenesis (31); spermathecum morphogenesis (1); gonad morphogenesis (38); embryonic organ morphogenesis (31); muscle organ morphogenesis (4); uterus morphogenesis (1); sensory organ morphogenesis (29); nematode pharynx morphogenesis (2)
